# panx2

Organism: Homo sapiens
Source: Harmonizome dataset GeneRIF Biological Term Annotations
Set type: biological term
Association: gene-biological term associations from literature-supported statements describing functions of genes
Measurement: association by literature curation

pannexin 2. The protein encoded by this gene belongs to the innexin family. Innexin family members are the structural components of gap junctions. This protein and pannexin 1 are abundantly expressed in central nervous system (CNS) and are coexpressed in various neuronal populations. Studies in Xenopus oocytes suggest that this protein alone and in combination with pannexin 1 may form cell type-specific gap junctions with distinct properties. Multiple transcript variants encoding different isoforms have been found for this gene. [provided by RefSeq, May 2009] (NCBI Entrez Gene Database, 56666)

Genes (4):
PANX3, PANX1, PANX2, GJD2
